Organism: Homo sapiens
Source: Rat Genome Database disease ontology annotations
Evidence codes: EXP inferred from experiment; IAGP association of genotype and phenotype

Genes annotated directly (1):
- CBLIF: EXP from CTD; IAGP from ClinVar; IAGP from OMIM; 7 more

Disease: congenital intrinsic factor deficiency
A vitamin B12 deficiency that is characterized by megaloblastic anemia due to the absence of gastric intrinsic factor which results in abnormal vitamin B12 absorption.
Identifier: DOID:0050734
Synonyms: congenital pernicious anemia, due to defect of intrinsic factor; hereditary intrinsic factor deficiency; IFD; intrinsic factor deficiency
Parent terms: is a vitamin B12 deficiency; is a physical disorder; is a pernicious anemia
